# pontocerebellar hypoplasia type 14

Organism: Homo sapiens
Source: Rat Genome Database disease ontology annotations
Evidence codes: IAGP association of genotype and phenotype; ISS sequence or structural similarity

A pontocerebellar hypoplasia characterized by congenital onset of progressive microcephaly, poor or absent psychomotor development, and severely impaired intellectual development that has material basis in homozygous or compound heterozygous mutation in the PPIL1 gene on chromosome 6p21.2.

Genes annotated directly (1):
- PPIL1 (peptidylprolyl isomerase like 1): IAGP from ClinVar; IAGP from OMIM; IAGP from ClinVar PMID:24033266; 3 more

Identifier: DOID:0112325
Synonyms: PCH14
Parent terms: is a autosomal recessive disease; is a pontocerebellar hypoplasia
